Organism: Bos taurus
Source: Gene Ontology annotations
Aspect: biological process
Evidence codes: IEA electronic annotation

Genes annotated directly: involved in, IEA (15):
- CASR (calcium sensing receptor)
- GABRB1 (gamma-aminobutyric acid type A receptor subunit beta1)
- GLRA1 (glycine receptor alpha 1)
- GRIA1 (glutamate ionotropic receptor AMPA type subunit 1)
- GRIA3 (glutamate ionotropic receptor AMPA type subunit 3)
- GRIA4 (glutamate ionotropic receptor AMPA type subunit 4)
- GRIK3 (glutamate ionotropic receptor kainate type subunit 3)
- GRIK4 (glutamate ionotropic receptor kainate type subunit 4)
- GRIK5 (glutamate ionotropic receptor kainate type subunit 5)
- GRIN2B (glutamate ionotropic receptor NMDA type subunit 2B)
- GRIN3B (glutamate ionotropic receptor NMDA type subunit 3B)
- HTR3A (5-hydroxytryptamine receptor 3A)
- KCNA4 (potassium voltage-gated channel subfamily A member 4)
- KCNJ9 (potassium inwardly rectifying channel subfamily J member 9)
- SCN1A (sodium voltage-gated channel alpha subunit 1)

GO term: regulation of presynaptic membrane potential
Any process that modulates the potential difference across a presynaptic membrane.
Identifier: GO:0099505
Synonyms: regulation of pre-synaptic membrane potential
Parent terms: is a regulation of membrane potential
